Organism: Homo sapiens
Source: Harmonizome dataset GeneRIF Biological Term Annotations
Set type: biological term
Association: gene-biological term associations from literature-supported statements describing functions of genes
Measurement: association by literature curation

Genes (11):
- MAPK14 (mitogen-activated protein kinase 14)
- MAPK8 (mitogen-activated protein kinase 8)
- SH2D1A (SH2 domain containing 1A)
- IL6 (interleukin 6)
- CD209 (CD209 molecule)
- SOCS1 (suppressor of cytokine signaling 1)
- MAP2K1 (mitogen-activated protein kinase kinase 1)
- SOCS3 (suppressor of cytokine signaling 3)
- FOXP3 (forkhead box P3)
- IFNG (interferon gamma)
- SLPI (secretory leukocyte peptidase inhibitor)

Gene set: tuberculosisinduced
